# cohesin loader activity

Organism: Xenopus tropicalis
Source: Gene Ontology annotations
Aspect: molecular function
Evidence codes: IEA electronic annotation

Facilitating a conformational change to load a cohesin complex around sister chromatids.

Genes annotated directly (1):
- nipbl (NIPBL, cohesin loading factor): enables, IEA

Identifier: GO:0061775
Synonyms: cohesin loading activity
Parent terms: is a catalytic activity, acting on DNA
